Organism: Homo sapiens
Source: Human Phenotype Ontology gene annotations

Genes with this phenotype in their diseases (28):
- AHDC1 (AT-hook DNA binding motif containing 1): AHDC1-related intellectual disability-obstructive sleep apnea-mild dysmorphism syndrome (ORPHA:412069, occasional); AHDC1-related intellectual disability - obstructive sleep apnea - mild dysmorphism syndrome (OMIM:615829, 6/25)
- BMP4 (bone morphogenetic protein 4): microphthalmia with brain and digit anomalies (OMIM:607932)
- BUB1 (BUB1 mitotic checkpoint serine/threonine kinase): microcephaly 30, primary, autosomal recessive (OMIM:620183, 1/2)
- CACHD1 (cache domain containing 1): Davis-Wells syndrome (OMIM:621566, 1/2)
- CDC42BPB (CDC42 binding protein kinase beta): Chilton-Okur-Chung neurodevelopmental syndrome (OMIM:619841, 1/14)
- EHMT1 (euchromatic histone lysine methyltransferase 1): Kleefstra syndrome due to a point mutation (ORPHA:261652, occasional)
- ERI1 (exoribonuclease 1): Hoxha-Aliu syndrome (OMIM:620662, 1/3)
- GRIA3 (glutamate ionotropic receptor AMPA type subunit 3): X-linked intellectual disability due to GRIA3 mutations (ORPHA:364028, occasional)
- HDAC8 (histone deacetylase 8): Wilson-Turner syndrome (ORPHA:3459)
- IL1RAPL1 (interleukin 1 receptor accessory protein like 1): intellectual developmental disorder, X-linked 21 (OMIM:300143)
- JKAMP (JNK1/MAPK8 associated membrane protein): neurodevelopmental disorder with seizures and impaired intellectual and language development (OMIM:621533, 1/1)
- KMT2C (lysine methyltransferase 2C): Kleefstra syndrome due to a point mutation (ORPHA:261652, occasional)
- LAS1L (LAS1 like ribosome biogenesis factor): Wilson-Turner syndrome (ORPHA:3459)
- MAPRE2 (microtubule associated protein RP/EB family member 2): skin creases, congenital symmetric circumferential, 2 (OMIM:616734, 1/4)
- MED25 (mediator complex subunit 25): congenital cataract-microcephaly-nevus flammeus simplex-severe intellectual disability syndrome (OMIM:616449, 1/5)
- NR2F1 (nuclear receptor subfamily 2 group F member 1): Bosch-Boonstra-Schaaf optic atrophy syndrome (OMIM:615722, 1/6)
- PIGA (phosphatidylinositol glycan anchor biosynthesis class A): multiple congenital anomalies-hypotonia-seizures syndrome 2 (OMIM:300868, 1/1)
- PIGB (phosphatidylinositol glycan anchor biosynthesis class B): developmental and epileptic encephalopathy, 80 (OMIM:618580, 5/14)
- PIGL (phosphatidylinositol glycan anchor biosynthesis class L): CHIME syndrome (OMIM:280000, 1/2)
- PIGQ (phosphatidylinositol glycan anchor biosynthesis class Q): developmental and epileptic encephalopathy, 77 (OMIM:618548, 1/1)
- SIN3A (SIN3 transcription regulator family member A): chromosome 15q24 deletion syndrome (OMIM:613406, 2/11)
- SLC32A1 (solute carrier family 32 member 1): developmental and epileptic encephalopathy 114 (OMIM:620774, 1/4)
- SMARCD1 (SWI/SNF related BAF chromatin remodeling complex subunit D1): Coffin-Siris syndrome 11 (OMIM:618779, 2/5)
- SRRM2 (serine/arginine repetitive matrix 2): intellectual developmental disorder, autosomal dominant 72 (OMIM:620439, 4/22)
- TBL1XR1 (TBL1X/Y related 1): Pierpont syndrome (ORPHA:487825, frequent)
- TWIST1 (twist family bHLH transcription factor 1): Sweeney-Cox syndrome (OMIM:617746, 1/2)
- WWOX (WW domain containing oxidoreductase): developmental and epileptic encephalopathy, 28 (OMIM:616211, 4/20)
- ZEB2 (zinc finger E-box binding homeobox 2): Mowat-Wilson syndrome (OMIM:235730); Mowat-Wilson syndrome due to monosomy 2q22 (ORPHA:261537, frequent); Mowat-Wilson syndrome due to a ZEB2 point mutation (ORPHA:261552, frequent)

Phenotype: Uplifted earlobe
An abnormal orientation of the earlobes such that they point out- and upward. That is, the lateral surface of ear lobe faces superiorly.
Identifier: HP:0009909
Synonyms: Fleshy upturned lobules; Lobe, uplifted; Upturned earlobe
Parent terms: is a Abnormal earlobe morphology
